Organism: Homo sapiens
Source: ChEA3 tissue library, liver
Content: genes co-expressed with the factor in samples of this tissue

Co-expressed genes (300):
RP5-1097F14.1, RP11-291C6.1, HNRNPKP3, CTB-23I7.2, RP11-232D9.2, DEFB135, OR4A16, OR5F2P, IGHVIII-11-1, ACTR3BP6, BTBD7P2, OR6C1, RP11-638L3.2, AC092570.4, OR4K16P, PRPF38AP2, RP11-748H22.2, OR4A18P, RP3-428A13.1, MTND1P26, RP11-101E19.7, YPEL5P3, AHCYP7, AC073310.4, AC009965.1,
PRR30, MTND4P31, RP11-226P1.1, TAAR6, RP11-349A22.3, RP11-552J9.14, HNF4GP1, RP11-159H20.3, OR2U1P, POM121L3P, MTND5P22, ZFP64P1, DPPA2P2, ZNF859P, NF1P3, MRPS17P3, DUTP3, OR52A1, HAUS8P1, RP4-630C24.1, RP11-252O18.2, BTF3L4P4, MTND1P30, RP11-467I20.5, OR4X2,
OR52B1P, ARL2BPP4, TRIM64C, RP11-20D14.4, RP11-386B13.1, RP11-790J24.2, NEK2P2, AC114755.3, MTCO2P7, RP11-1217F2.1, ZDHHC20P2, OR4A44P, RAET1M, CNOT4P1, OR8K2P, MED15P1, HMGN2P26, OR10H2, AC007568.1, VTA1P1, RPS3AP42, RP11-536C10.2, TLK2P1, KYNUP3, HMGB1P25,
CTC-369M3.1, RP11-552E4.2, RP11-748L13.2, RP11-666A1.7, RP11-104D21.2, C1GALT1P3, RP11-760D2.4, AC016772.4, RBM22P6, RP11-567B20.2, SDCBP2P1, SMCO4P1, OR6C71P, ART2BP, PRMT5P1, OR6V1, AC151960.1, DEFB113, LCE3C, RP11-488I4.2, RP11-359P18.1, DEFB105A, FKBP1AP3, HTR3D, HMGN1P32,
ATP5MGP5, VDAC2P3, PPIAP17, OR6C65, CH17-53B9.4, RP1-127L4.10, ADAM3B, CTD-2314B22.2, CTD-2613O8.1, LA16C-2F2.5, XTBD1P2, CTC-459F4.8, HMGB1P42, FRG2IP, NIPA2P4, NUTF2P4, AC068538.2, RP11-1217F2.17, CYP2C44, OR5AS1, RP11-967K21.2, RPL27AP8, SERBP1P4, RP11-101E5.2, RP11-322A17.1,
RP11-558O12.1, VN2R1P, CTC-429C10.7, RPS4XP4, ELOCP24, RPL7P53, RP11-235D19.4, RP11-77G22.2, SERPINE4P, RPL10P14, RP11-293F5.8, CTD-2132H18.5, CTD-2345H1.1, OR2G2, RP11-266I3.9, RP11-320N7.1, RP11-506K19.2, XRCC6P4, HSPE1P20, AC073387.2, AC009518.2, ACTR3BP2, RP6-166C19.22, RPS3AP2, NIPA2P2,
CTD-3020H12.3, ARL5AP1, LAPTM4BP2, IGHVIII-20-2, RP5-837O21.2, RP11-486M3.2, NRBF2P1, OR51A3P, RP11-123M21.2, OR11H1, RP11-1072N2.2, RP11-528A10.2, RPS2P1, RFPL4AP7, MRPS15P1, RP11-511B7.1, CHCHD4P2, RP11-325M4.2, RP11-366M4.6, BNIP3P35, AC007204.3, RPS23P2, MTND6P13, RPLP0P7, SNRPBP1,
AC105443.2, PRR21, RP11-275O18.1, CH17-118O6.4, HIGD1AP12, RP5-984P4.1, BORCS8P1, TRIM64DP, RP11-360K13.2, AC010240.3, ZNF285BP, DPH3P2, RP3-416J7.1, CTD-2128F4.1, RP11-457M11.6, HPRT1P2, OR1X1P, MRE11P1, RP11-500M8.6, PABPC1P2, RP11-45J1.1, RP11-19P22.6, RPL5P32, MTND2P33, RP11-93H10.1,
KIR3DL3, AC079809.2, RP11-545E8.1, CST9L, RP11-5O23.1, CTD-2616J11.15, NDUFAF4P2, AKR1B1P1, TPM3P8, RPL34P23, MTATP6P7, RP11-179H18.8, DEFB119, RP13-395E19.4, RP11-606P2.1, ABITRAMP1, RP11-815I22.1, WNT8A, C2orf69P2, AC005336.5, KIF4B, EEF1A1P21, UBE3AP2, PGAM4P1, RP11-57C19.2,
RP11-15D14.2, RP11-96C23.12, VN1R70P, AC018693.5, CTD-2312P21.1, HMGB1P38, RP11-79C23.1, XXBAC-BPG34I8.3, RP11-702C7.2, RP11-4M23.7, LA16C-60G3.7, OR5P4P, RPL36P18, RPL7AP61, CTD-2309H9.4, RPE65, FARSBP1, RP11-365H23.1, RP11-20E23.1, MLECP1, AC109815.2, CDK2AP2P1, RPL35AP12, GS1-383H3.6, RP11-134L4.2,
MTND2P18, RP11-554D14.1, RPL35AP19, RP11-14I2.2, TIMM8BP2, RP1-172N19.3, SMCP, AC008280.1, FXYD6P2, KRTAP4-12, GTF2IP3, DUX4L46, RCC2P3, RPL7AP25, PGGT1BP2, KLF18, RP5-1189B24.1, NMS, HMGB3P23, RP11-3D23.1, CTB-88F18.4, NPM1P22, RP11-326E7.1, RP1-274L7.3, HMGB3P3,
RP11-537H15.4, MTND2P24, RPS26P11, RP11-561O4.1, RPL17P3, NOS2P4, AC105342.1, RP3-347M6.3, CNTNAP3P5, TFAP2D, OR2AL1P, CUBNP2, RP11-583F24.3, AC079448.1, APOBEC3AP1, MTCO3P40, SDAD1P2, CTD-3018O17.6, RP4-682E18.1, AC000111.5, CTD-2643K12.1, ZNF723, RP11-310H4.6, FMO10P, SULT1C2P2

Transcription factor: ZNF534 (zinc finger protein 534)
